GO term: fatty acid synthase activity
Species: Gallus gallus
Database: Gene Ontology annotations
Description: Catalysis of the reaction: acetyl-CoA + n malonyl-CoA + 2n NADPH + 2n H+ = long-chain fatty acid + n+1 CoA + n CO2 + 2n NADP+.
Identifier: GO:0004312
Synonyms: fatty-acid synthase activity
Parent terms: is a acyltransferase activity, transferring groups other than amino-acyl groups
Aspect: molecular function
Evidence codes: IBA biological aspect of ancestor; IEA electronic annotation; TAS traceable author statement

Genes annotated directly (1):
- FASN (fatty acid synthase): enables, TAS PMID:2842766; IEA; IBA
